Organism: Rattus norvegicus
Source: Gene Ontology annotations
Aspect: biological process
Evidence codes: IEA electronic annotation; ISO sequence orthology; ISS sequence or structural similarity

Genes annotated directly (2):
- Inha (inhibin subunit alpha): involved in, IEA
- Inhba (inhibin subunit beta A): involved in, ISS; IEA; ISO

Further genes annotated to more specific terms (8):
- Smad4 (SMAD family member 4)
- Fst (follistatin)
- Ucn2 (urocortin 2)
- Acvr2a (activin A receptor type 2A)
- Crhr2 (corticotropin releasing hormone receptor 2)
- Foxl2 (forkhead box L2)
- Lep (leptin)
- Inhbb (inhibin subunit beta B)

GO term: regulation of follicle-stimulating hormone secretion
Any process that modulates the frequency, rate or extent of the regulated release of follicle-stimulating hormone.
Identifier: GO:0046880
Synonyms: regulation of follicle stimulating hormone secretion; regulation of FSH secretion
Parent terms: is a regulation of gonadotropin secretion
Regulates: regulates follicle-stimulating hormone secretion
Child terms with annotated genes: positive regulation of follicle-stimulating hormone secretion (5); negative regulation of follicle-stimulating hormone secretion (5)
